Organism: Danio rerio
Source: Gene Ontology annotations
Aspect: biological process
Evidence codes: IBA biological aspect of ancestor; IEA electronic annotation

Genes annotated directly (2):
- nt5c2b (5'-nucleotidase, cytosolic IIb): involved in, IBA
- pde2a (phosphodiesterase 2A): involved in, IEA

Further genes annotated to more specific terms (29):
- gapdh (glyceraldehyde-3-phosphate dehydrogenase)
- aldoca (aldolase, fructose-bisphosphate C, a)
- aldob (aldolase, fructose-bisphosphate B)
- pde4bb (phosphodiesterase 4B, cAMP-specific b)
- adpgk2 (ADP-dependent glucokinase 2)
- eno4 (enolase 4)
- pfkpa (phosphofructokinase, platelet a)
- pkmb (pyruvate kinase M1/2b)
- pkma (pyruvate kinase M1/2a)
- pde4a (phosphodiesterase 4A, cAMP-specific)
- pfklb (phosphofructokinase, liver b)
- eno1a (enolase 1a, (alpha))
- pde8b (phosphodiesterase 8B)
- gpia (glucose-6-phosphate isomerase a)
- pfkla (phosphofructokinase, liver a)
- becn1 (beclin 1, autophagy related)
- pfkmb (phosphofructokinase, muscle b)
- hkdc1 (hexokinase domain containing 1)
- pde9ac (phosphodiesterase 9ac)
- aldocb (aldolase, fructose-bisphosphate C, b)
- gpib (glucose-6-phosphate isomerase b)
- gck (glucokinase (hexokinase 4))
- nudt18 (nudix (nucleoside diphosphate linked moiety X)-type motif 18)
- pgam1b (phosphoglycerate mutase 1b)
- si:dkey-219c10.4 (si:dkey-219c10.4)
- tpi1b (triosephosphate isomerase 1b)
- insra (insulin receptor a)
- tpi1a (triosephosphate isomerase 1a)
- pfkpb (phosphofructokinase, platelet b)

GO term: purine ribonucleotide catabolic process
The chemical reactions and pathways resulting in the breakdown of a purine ribonucleotide, a compound consisting of ribonucleoside (a purine base linked to a ribose sugar) esterified with a phosphate group at either the 3' or 5'-hydroxyl group of the sugar.
Identifier: GO:0009154
Synonyms: purine ribonucleotide breakdown; purine ribonucleotide catabolism; purine ribonucleotide degradation
Parent terms: is a purine nucleotide catabolic process; is a purine ribonucleotide metabolic process; is a ribonucleotide catabolic process
Child terms with annotated genes: cAMP catabolic process (3); ADP catabolic process (23); cGMP catabolic process (2); GDP catabolic process (1)
